# Incretin synthesis, secretion, and inactivation

Organism: Homo sapiens
Source: Harmonizome dataset Reactome Pathways
Set type: pathway
Association: protein-pathway associations from curated pathways
Measurement: association by literature curation

Genes (23):
CDX2 CTNNB1 DPP4 FFAR1 FFAR4 GATA4 GCG GIP GNAT3 GNB3 GNG13 GPR119 GRP ISL1 LEP PAX6 PCSK1 SEC11A SEC11C SPCS1 SPCS2 SPCS3 TCF7L2

Link: http://www.reactome.org/PathwayBrowser/#/R-HSA-400508
